GO term: transferase activity, transferring phosphorus-containing groups
Species: Gallus gallus
Database: Gene Ontology annotations
Description: Catalysis of the transfer of a phosphorus-containing group from one compound (donor) to another (acceptor).
Identifier: GO:0016772
Parent terms: is a transferase activity
Child terms with annotated genes: kinase activity (637); phosphotransferase activity, alcohol group as acceptor (577); phosphotransferase activity, carboxyl group as acceptor (2); phosphotransferase activity, nitrogenous group as acceptor (4); phosphotransferase activity, phosphate group as acceptor (30); diphosphotransferase activity (3); nucleotidyltransferase activity (209); phosphotransferase activity, for other substituted phosphate groups (21); phosphotransferase activity, paired acceptors (2)
Aspect: molecular function
Further genes annotated only to more specific terms: 858
Evidence codes: IEA electronic annotation

Genes annotated directly: enables, IEA (13):
BCKDK, CDS1, CDS2, CKB, CKMT1B, CKMT2, FPGT, FUK, GNPTAB, LOC107051134, PIGO, UAP1, UAP1L1
